ZNF568 (zinc finger protein 568)
Homo sapiens, ChEA3 tissue library, brain

Content: genes co-expressed with the factor in samples of this tissue

Co-expressed genes (300):
LDHAL6CP, ACSM2A, ZC3H11D, HTN1, RDH16, RP11-153M7.3, OR5BJ1P, CTCFL, PARP15, FMO7P, TIGD1, CFAP69, CYSLTR1, GALR1, LINC02898, SLC5A1, MTND2P26, TRAPPC3L, RP11-749H20.3, ANKRD10, ALPK1, GADL1, RPS26P43, GPR148, CLN5,
POTEC, TCAF2, KIR3DX1, ARHGAP15, SLFN12L, ENPP7P11, ATP10B, TPH2, SPATA6L, MTCO3P20, HELB, KLRD1, ADH4, SLC22A25, KCNE4, TMEM182, PDE6A, FMO5, ANKLE1, TECRL, SLC30A2, CSNK1A1, TCF23, AL365202.1, MYLK3,
ZNF286A, AL023806.1, IKZF3, EFCAB3, AKR1B15, RP11-484L7.2, HSD17B2, RP1-76C18.1, OLA1P3, CCDC125, ASB3, REXO1L1P, AP002962.1, TOGARAM2, HTRA4, LCLAT1, ARID2, HTN3, NXNL2, C4BPB, ZNF292, EPPIN, NPAP1, POU5F2, RP11-307A17.2,
EYS, CCDC122, HCAR1, TMEM212, KYNU, CRACR2A, CTD-2554C21.2, THAP12P7, HSF2, NIBAN3, AC008072.1, RP5-967N21.7, PRRG4, TNFRSF9, RP4-635E18.9, EIF4E, PCMTD2, MCTP2, SNRPGP10, TEX35, TMEM33, ASB4, DPYSL2, TMEM236, F2RL3,
PUS7L, ORC4, WDPCP, ACOT11, ABCA9, MCOLN3, XAF1, PTBP2, PKD1L2, CSPG4P12, TLK1, CYB5R5, ANKHD1, RP11-386I23.1, RP11-286N22.8, ARID1B, DELEC1, RNF125, NHSL1, MDM4, ZNF471, C1QTNF9, MRPL42, PCDHA4, MYOM3,
CTC-281F24.3, SHISA9, ABCC9, PPIP5K2, CYP1A2, CCDC66, PCMTD1, BAZ2B, ASTN2, AMD1P4, CCL28, CABP4, CNOT9, RP11-568K15.1, TRA2A, UGGT2, WHAMMP3, OPHN1, ZNF562, PTGR3, PTPN7, FCRL5, ADGRE2, MTPAP, GABPB2,
CASP14, TMEM14EP, C5AR2, LRRC74B, EFCAB6, CAPS2, DYNAP, PRORP, LHFPL5, GCSAML, OCLN, TBC1D32, MAP1B, WFDC1, MORC4, XRRA1, IYD, ODF2L, ZSCAN30, TM4SF20, RASEF, FRK, GTF2IP7, SACK1F, ZNF774,
PTEN, ZNF665, TCF4, RIF1, SCART1, ERVW-1, POU2AF1, RP11-74M13.4, KIF27, KCNE1, FAM241A, GBP6, BNIP3P18, TFPI, CA5B, CHD9, APOL4, NCMAP, ZNF969P, G6PC1, MMS22L, SOX4, CLEC4E, SRSF6, ETNK1,
POC1B, TIMM23B, KCNK6, SFT2D2, ACSM2B, ITK, SULT1B1, AGO3, SREK1, TSC22D2, PLA2G7, WTAP, RPAP2, NANOG, RGPD5, CD180, RP11-526A4.1, TMC2, CATSPERB, FAM171B, FNIP1, PHIP, KANSL1L, SIGLEC10, ANKRD20A19P,
CAPZA1, OCLM, FBXO15, TBL1XR1, ANKRD44, CCDC30, KLHL33, ZNF587, CPN2, HSPBAP1, C1orf56, C6orf62, CA5A, CASP2, RP5-1000K24.2, CNGB1, MEIOC, PGBD2, OPRM1, PPP2R5E, CRX, CEP95, APOL6, IQCF3, UGT2A1,
PNPLA1, RP11-536C10.3, FYB2, AC131263.1, IGDCC4, B4GALNT2, RP11-10O17.1, STRN3, THOC2, DAAM1, RP11-455G16.1, POGZ, SPTLC3, MIER1, SEC14L6, RP11-124L9.2, SHISAL2A, TOR1AIP2, CYSLTR2, MIDEAS, CIROZ, C4orf36, CASP10, ADGRF1, SPN,
GIPR, BAG4, ABCA6, TTC34, KLF8, AEBP2, FBXO48, BNIP3L, WTIP, USHBP1, THRAP3, NOS1, NLRP12, CYTIP, SERPINA10, FCAR, INTU, ANKRD36C, ZNF793, N4BP2L2, GSTO2, RP11-9J18.1, IARS2P1, A1CF, CNKSR3
